microRNA set: IkappaB kinase complex binding (GO:0106137)
Species: Homo sapiens
Database: miEAA, GO Annotations indirect mature

microRNAs (9):
hsa-miR-129-5p, hsa-miR-153-5p, hsa-miR-203a-3p, hsa-miR-3978, hsa-miR-589-3p, hsa-miR-6760-3p, hsa-miR-6835-3p, hsa-miR-7850-5p, hsa-miR-93-5p
